metanephric glomerular epithelium development
Homo sapiens, Harmonizome dataset GO Biological Process Annotations 2015

The process whose specific outcome is the progression of the metanephric glomerular epithelium over time, from its formation to the mature structure. The metanephric glomerular epithelium is an epithelial tissue that covers the outer surfaces of the glomerulus in the metanephros. The metanephric glomerular epithelium consists of both parietal and visceral epithelium. Metanephric glomerular parietal epithelial cells are specialized epithelial cells that form tight junctions as a barrier to protein transport. A metanephric glomerular visceral epithelial cell is a specialized epithelial cell that contains feet that interdigitate with the feet of other glomerular epithelial cells in the metanephros. (Gene Ontology, GO_0072244)

Link: http://amigo.geneontology.org/amigo/term/GO:0072244
Set type: biological process

Genes (1):
PDGFB
